# PD242836

Organism: Homo sapiens
Source: Probes & Drugs

Targets (4):
- SIGMAR1 (sigma receptor chaperone 1): biochemical pActivity 7.79
- HTR1A (5-hydroxytryptamine receptor 1A): biochemical pActivity 6.43
- HTR2B (5-hydroxytryptamine receptor 2B): biochemical pActivity 7.55
- DRD2 (dopamine receptor D2): biochemical pActivity 5.24
